Organism: Homo sapiens
Source: GTRD 20.06
Method: at least one ChIP-seq meta-cluster of the factor in the promoter, -1000 to +100 bp from the transcription start site

Bound genes (422):
IL23A KCNH6 UBE2O TMEM140 TCEA2 PANK4 SULT2B1 ENSG00000225513 AGER LHFPL4 CHD4 TAL1 SPINK4 TXNDC11 AC006974.2 FASN PCBP1-AS1 LINC03016 VDAC2 ENSG00000228917 ENSG00000253887 ERI1 PTP4A2 TMEM268 CALM3
ENSG00000228791 CEP95 FLYWCH1 ANKS6 LEMD2 ENSG00000120709 F2RL3 MYCL ARHGAP25 POPDC2 LOC100287148 LINC01732 ENSG00000267001 ANKRD65 GTPBP2 ASAP3 SLK USP9X XPO6 OR8G1 ATP6V0A1 ENSG00000279565 TRAJ10 WWC2-AS1 CRADD
WDR4 CDK5 ENSG00000235494 NFIX ENSG00000169084 RAB7A RAD9B AK2 PHF21A PI16 AC092070.1 PRKCA NAGLU CHCHD2P1 SCG3 SVOP KPNB1-DT AC074286.1 BABAM1 DNAJB2 SLC67A1 CLPB CDH23 GRIK1-AS3 LNCATV
CYREN PAFAH2 GYPE ARMH4 SCMH1 UBE3C HPN ENSG00000257065 TRPC7 AL139420.2 TBC1D25 B3GNT5 SCG2 HNRNPH1 SNAP25-AS1 RFFL VPS29 SEC24C RNY3P11 LCOR ZFYVE1 AKT1S1 TMEM11-DT NFASC PRR5
CPNE2 UTP11 SFI1 MAN2A2 INTS4 METTL3 TSLIG1 KCNK1 AC084871.1 MEF2C IQGAP2 SSBP4 CBFA2T3 MIR7-3HG MPND RNF32 CCDC174 IMPACT ENSG00000253227 ENSG00000282024 HSPA9 H3-3B XIST KRTAP2-4 CALCOCO1
LYL1 TMA7B SLC48A1 UBE2E2-DT PTBP1 TMEM260 ENSG00000213888 BFSP2-AS1 HMX3 TTC33 ENSG00000254979 UNC13A PGP MEGF11 PPP1R15A ARID4A PPP6R1 SDHAP2 HMBOX1 DOLPP1 NPPB PNPLA1 SNX19 BARHL1 MEF2C-AS1
Y_RNA ZNF649 PLEKHF2 SCAMP5 UBAC1 ENSG00000243721 KCNAB1 TBX6 USP31 IKBKB-DT CCDC137P1 PKD1L2 ENSG00000202360 MUS81 AHI1 RALGDS GLRA1 GALE TRIB3 COX6CP5 ENSG00000279940 PPFIA4 ZSCAN31 CCRL2 INTS9
NOXO1 MAP1LC3B2 SEPHS2 ADGRB3 TRIM29 SMPD3 MPV17L2 HEMGN STAP2 OPLAH ENSG00000124224 SLC9A6 EOGT SUCLA2 FARSA RN7SKP168 ENSG00000254119 ENSG00000253852 TMEM233 TKT SLC25A6 LEPROTL1 IRF2BP2 ENSG00000236153 SNX12
ENSG00000227706 RNU4-71P PLAU GNL3L MIR7-3 ENSG00000229947 ENSG00000279663 RPL23AP77 ABRAXAS2 LOC124906209 TMEM14B CDCA3 ART4 FBXL19 NUPR1 PCSK6 TYW2 NSD1 SUMO3 LOC101929408 SYP ACTG1 ALDH1A2 SOX6 GSPT1
C6orf89 COXFA4 USF2 SORD2P LOC107984948 ARPC2 ANTXR2 TXNDC15 LTBP1 SLC7A5 KCTD20 ALG6 GGT1 RNA5SP60 TRAC YPEL4 UBE2E3 CLP1 PSMA3-AS1 LINC02985 KBTBD7 UBE2Q2 LINC01890 ENSG00000232546 NUDCD3
RN7SL717P PPP2R3B AKR1E2 RN7SKP192 SCAT2 ENSG00000244009 SLC7A5P1 MAPK13 ENSG00000249406 PRKAB1 DLGAP1-AS6 ENSG00000253981 ENSG00000261575 FEM1A SETD5 DAXX BOD1 KLKP1 AKT3 UBE2E2 MARCHF2 OTUD7A C12orf76 WSB1 AL731577.1
PPP5D1P CLPX AL590385.1 MIR4766 CCDC88A ENSG00000261471 ENSG00000235945 TMEM161B ZC3H4 MYO5B NUDT13 WIPF1 KDM2A PATZ1 CCR5AS CLCN3 SAMD9L FCHSD2 ILK DYNC1I2 MYO3B-AS1 CHMP3 CIMAP1B LSM10 ITGAM
AL392086.1 ATF7IP2 CDK5RAP2 RBBP4 GTF2IRD1 CASK BMAL1 P4HB MAPK8IP2 UCKL1 SLC4A2 LLGL2 DIXDC1 TMEM11 METTL13 KHSRP ENSG00000225670 SRD5A3-AS1 KCNB1 ENSG00000266929 GPR158 CABIN1 MKKS NPEPPSP1 ZMAT1
CTTN ST3GAL2 ADGRV1 ENSG00000273596 MIR130AHG SCRT1 CYB561D2 DNAJB5 AC093503.1 C3orf86P AP3B2 ZNF175 NUMA1 STRIP1 CLSTN1 MYH9 MSR1 UNK RPH3AL TCERG1 SCYL3 IFI16 DNHD1 ENSG00000261304 KPNB1
CDYL ADD1 HTR5A IQSEC3P3 SLC39A3 HDAC6 TBC1D17 LOC105378933 TANC1 LOC105379327 CARD8-AS1 NPRL2 GNG4 CD22 ENSG00000004866 TPM4 AC007029.1 LRBA SLX4IP HM13 RMND5A USP20 ST7-OT4 CNOT1 CARMIL2
KPNA4 ENSG00000259899 EHBP1L1 MIR5093 SPTAN1 OGDHL ENSG00000283393 C1orf159 CXXC1 SMARCA4 IQGAP2-AS1 TMEM115 SRSF4 MTMR4 ENSG00000269307 PDLIM7 DRC1 ENSG00000273257 RIN3 TMEM181 PXT1 TULP2 NEUROD4 AC005523.1 AC009139.1
LOC124900530 MIR4441 IFRD2 NFE2 FAXDC2 MASP1 GFER ENSG00000230910 ENSG00000259003 CYB5R4 AP2A2 UBA5 IL1R1 BX470209.2 AP2S1 RANBP10 MAPK11 TSNAXIP1 NOSIP AC087190.2 AC004917.1 CFL1

Factor: ZNF584 (zinc finger protein 584)
